GO term: positive regulation of lamellipodium morphogenesis
Species: Canis lupus familiaris
Database: Gene Ontology annotations
Description: Any process that activates or increases the frequency, rate or extent of lamellipodium morphogenesis.
Identifier: GO:2000394
Parent terms: is a positive regulation of developmental process; is a positive regulation of lamellipodium organization; is a regulation of lamellipodium morphogenesis
Regulates: positively regulates lamellipodium morphogenesis
Aspect: biological process
Evidence codes: IEA electronic annotation; IMP mutant phenotype

Genes annotated directly (4):
- VIL1 (villin 1): involved in, IEA
- RREB1 (ras responsive element binding protein 1): involved in, IEA
- GNG2 (G protein subunit gamma 2): involved in, IMP (has input VIL1) PMID:18054784
- CORO1C (coronin 1C): involved in, IEA
